Organism: Drosophila melanogaster
Source: Gene Ontology annotations
Aspect: biological process
Evidence codes: IMP mutant phenotype; NAS non-traceable author statement; TAS traceable author statement

Genes annotated directly (2):
- ap (apterous): involved in, TAS PMID:11253649
- vg (vestigial): involved in, IMP PMID:12485165

Shown not to apply (1):
- Su(H) (Suppressor of Hairless): involved in, NAS PMID:11253649

GO term: dorsal/ventral lineage restriction, imaginal disc
Formation and/or maintenance of a lineage boundary between dorsal and ventral compartments that cells cannot cross, thus separating the populations of cells in each compartment.
Identifier: GO:0007451
Synonyms: dorsal-ventral lineage restriction, imaginal disc; dorsoventral lineage restriction, imaginal disc
Parent terms: is a imaginal disc lineage restriction; part of dorsal/ventral pattern formation, imaginal disc
